# positive regulation of transcription elongation from RNA polymerase II promoter (GO:0032968)

Organism: Saccharomyces cerevisiae
Source: YeastEnrichr library GO Biological Process 2018
Set type: genes annotated to a Gene Ontology biological process

Genes (46):
ASF1 CAF130 CAF40 CCR4 CDC36 CDC39 CDC73 CET1 CTK1 DST1 ELC1 ESA1 FKH2 GCN5 GIM3 GIM5 HMT1 JHD1 KIN28 LEO1 MOT2 NAP1 NOT3 NOT5 NPL3
PAF1 PDP3 PFD1 POP2 RPH1 RPT4 RPT6 RSC6 RTF1 SGV1 SPT16 SPT4 SPT5 SPT6 SUB1 TFG2 VPS15 VPS34 XRN1 YKE2 YNG1
